testes
Homo sapiens, Harmonizome dataset GeneRIF Biological Term Annotations

Set type: biological term
Association: gene-biological term associations from literature-supported statements describing functions of genes
Measurement: association by literature curation

Genes (78):
ACRV1, ACSBG2, AMHR2, AR, ART3, ATXN8OS, AURKB, BIRC5, CACNA1C, CASP3, CCDC83, CCNK, CCR3, CDC20, CDC7, CDK9, CDX2, CGB3, CLK3, CMTM1, CREM, CSF2, DAZ1, ELMO1, FASLG,
FOLH1, FSHB, FSHR, GARIN1B, GDNF, GPER1, GPR3, H1-7, HFE, HMOX1, HRH1, HRH2, HSD17B3, HSD3B1, HSPB1, INHA, INHBB, KAT7, LHCGR, MAS1, NCOA1, NCOA2, NCOA4, NR1H2, NR1H3,
NR5A1, PABPC1L, PINK1, POU2AF1, POU5F1, PPP1R14D, PROM1, PRSS50, QRFP, RAP1A, RARA, ROCK1, RXFP2, SELENOP, SEPTIN7, SMAD2, SPAG1, SPANXB1, SPANXC, SPMIP9, SRD5A2, STMN1, TERT, TF, TGFBR2,
TNFSF10, WT1, ZFP42
